Organism: Homo sapiens
Source: Human Phenotype Ontology gene annotations

Genes with this phenotype in their diseases (32):
- ACTA1 (actin alpha 1, skeletal muscle): Congenital fiber-type disproportion myopathy (ORPHA:2020, occasional)
- ANO5 (anoctamin 5): Anoctamin-5-related limb-girdle muscular dystrophy R12 (ORPHA:206549, occasional)
- COL2A1 (collagen type II alpha 1 chain): Kniest dysplasia (ORPHA:485, very frequent)
- CTSC (cathepsin C): Haim-Munk syndrome (ORPHA:2342, occasional)
- DDR2 (discoidin domain receptor tyrosine kinase 2): warburg-cinotti syndrome (OMIM:618175)
- DLK1 (delta like non-canonical Notch ligand 1): Kagami-Ogata syndrome due to maternal 14q32.2 microdeletion (ORPHA:254528, occasional)
- DYRK1A (dual specificity tyrosine phosphorylation regulated kinase 1A): Intellectual disability syndrome due to a DYRK1A point mutation (ORPHA:464311, occasional)
- FLVCR1 (FLVCR choline and heme transporter 1): Posterior column ataxia-retinitis pigmentosa syndrome (ORPHA:88628, occasional); posterior column ataxia-retinitis pigmentosa syndrome (OMIM:609033, 1/14)
- GJA1 (gap junction protein alpha 1): Autosomal dominant palmoplantar keratoderma and congenital alopecia (ORPHA:1010, frequent)
- GLDN (gliomedin): lethal congenital contracture syndrome 11 (OMIM:617194, 2/6)
- HACD1 (3-hydroxyacyl-CoA dehydratase 1): Congenital fiber-type disproportion myopathy (ORPHA:2020, occasional)
- ITGA7 (integrin subunit alpha 7): Congenital fiber-type disproportion myopathy (ORPHA:2020, occasional)
- KRT14 (keratin 14): Naegeli-Franceschetti-Jadassohn syndrome (ORPHA:69087, occasional)
- LIFR (LIF receptor subunit alpha): Stüve-Wiedemann syndrome (ORPHA:3206, frequent)
- MAP3K20 (mitogen-activated protein kinase kinase kinase 20): Congenital fiber-type disproportion myopathy (ORPHA:2020, occasional)
- MEG3 (maternally expressed 3): Kagami-Ogata syndrome due to maternal 14q32.2 microdeletion (ORPHA:254528, occasional)
- MORC2 (MORC family CW-type zinc finger 2): Autosomal dominant Charcot-Marie-Tooth disease type 2Z (ORPHA:466768, frequent)
- MYH3 (myosin heavy chain 3): Freeman-Sheldon syndrome (OMIM:193700, 28/28)
- MYL2 (myosin light chain 2): Congenital fiber-type disproportion myopathy (ORPHA:2020, occasional)
- NEFL (neurofilament light chain): Charcot-Marie-Tooth disease type 1F (ORPHA:101085, occasional)
- PAX3 (paired box 3): Waardenburg syndrome type 3 (OMIM:148820, 2/2)
- PDGFRB (platelet derived growth factor receptor beta): acroosteolysis-keloid-like lesions-premature aging syndrome (OMIM:601812, 1/4)
- PRDM5 (PR/SET domain 5): Brittle cornea syndrome (ORPHA:90354, occasional)
- PSMB8 (proteasome 20S subunit beta 8): proteasome-associated autoinflammatory syndrome 1 (OMIM:256040, 3/3)
- RTL1 (retrotransposon Gag like 1): Kagami-Ogata syndrome due to maternal 14q32.2 microdeletion (ORPHA:254528, occasional)
- SELENON (selenoprotein N): Congenital fiber-type disproportion myopathy (ORPHA:2020, occasional)
- SLC29A3 (solute carrier family 29 member 3): H syndrome (OMIM:602782, 4/4)
- SVIL (supervillin): myofibrillar myopathy 10 (OMIM:619040, 3/4)
- SYNE1 (spectrin repeat containing nuclear envelope protein 1): arthrogryposis multiplex congenita 3, myogenic type (OMIM:618484, 1/1); Autosomal recessive myogenic arthrogryposis multiplex congenita (ORPHA:319332, occasional)
- TPM2 (tropomyosin 2): Congenital fiber-type disproportion myopathy (ORPHA:2020, occasional)
- TPM3 (tropomyosin 3): Congenital fiber-type disproportion myopathy (ORPHA:2020, occasional)
- ZNF469 (zinc finger protein 469): Brittle cornea syndrome (ORPHA:90354, occasional)

Further genes annotated to more specific terms (223):
ACTG2, ADAMTS15, ADAMTS3, ADAMTSL2, ADAT3, ALX1, ALX3, ANTXR2, APC2, ARID1B, ARPC4, ASXL3, AUTS2, BCL11A, BCOR, BCR, CANT1, CAPN3, CASZ1, CCBE1, CCDC22, CCN6, CDC45, CDC6, CDT1,
CHRNG, CHST3, CLCF1, COG5, COL11A1, COL11A2, COL12A1, COL17A1, COL1A1, COL6A1, COL6A2, COL6A3, CRKL, CRLF1, CSGALNACT1, CTCF, CUL4B, DHODH, DLL3, DOK7, DST, DVL1, DVL3, ECE1, EFNB1,
EMG1, ERCC1, ERCC2, ERCC5, ERCC6, ERI1, EZH2, FAT4, FBN1, FBN2, FBXO11, FBXO22, FBXO28, FBXW11, FEM1B, FERMT1, FGD1, FGFR1, FGFR3, FKTN, FLNA, FZD2, GABRD, GDF5, GMNN,
GNPNAT1, GON7, GPC3, GPC4, GPKOW, GTPBP2, H4C9, HES7, HINT1, HOXD13, HSPG2, IDUA, IGHMBP2, IPO8, JARID2, KAT6B, KCNAB2, KCNK9, KDM5B, KDM5C, KIF21A, KMT2A, KMT2B, KRT1, KRT16,
KRT9, L1CAM, LAGE3, LAMB3, LFNG, LMBR1, LMNA, LMX1B, LUZP1, MAFB, MAGEL2, MAP3K7, MAPK1, MBTPS2, MED12, MED25, MEGF10, MEGF8, MESP2, MKS1, MMP2, MMP23B, MUSK, MYBPC1, MYL11,
MYOD1, NAA10, NALCN, NEDD4L, NLRP3, NOD2, NOG, NR4A2, NSD1, NUP107, NUP133, NUP88, NXN, OCRL, ORC1, ORC4, ORC6, OSGEP, PDPN, PEX1, PEX6, PIEZO2, PIGL, PLOD3, POLR3A,
POLR3GL, PRDM16, PRG4, PRKCZ, PYROXD1, RAB23, RAB3GAP1, RAPSN, REL, RERE, RIPPLY2, ROR2, RPL10, RPL17, RTTN, SCARF2, SCN4A, SH3PXD2B, SHH, SIN3A, SKI, SLC18A3, SLC26A2, SLC35A2, SLC35A3,
SLC39A13, SMAD2, SMAD3, SMARCAD1, SMC1A, SMG9, SMOC1, SOX9, SPEN, SUZ12, TBC1D2B, TBR1, TBX2, TBX3, TBX6, TCTN3, TDO2, TGDS, TGFB2, TGFB3, TGFBR1, TGFBR2, TLK2, TMEM218, TMEM70,
TNNI2, TNNT3, TOR1AIP1, TP53RK, TPRKB, TRPS1, TRPV4, TUBA1A, TUBB3, TWIST2, UBA1, UBE4B, UPF3B, WDR4, WDR73, WNT5A, WSB2, XPO1, XYLT1, YRDC, ZDHHC9, ZMPSTE24, ZNF407

Phenotype: Flexion contracture of finger
Chronic loss of joint motion in a finger due to structural changes in non-bony tissue.
Identifier: HP:0012785
Synonyms: Flexion deformity of finger
Parent terms: is a Finger joint contracture
Child terms with annotated genes: Interphalangeal joint contracture of finger (229); Joint contracture of the 5th finger (16); Joint contracture of the 4th finger (7); Joint contracture of the 3rd finger (7); Flexion contracture of the 2nd finger (5)
